autosomal recessive intellectual developmental disorder 13
Mus musculus, Alliance of Genome Resources disease annotations

An autosomal recessive intellectual developmental disorder that has material basis in homozygous mutation in the TRAPPC9 gene on chromosome 8q24.

Identifier: DOID:0081098
Synonyms: intellectual disability, autosomal recessive 13; INTELLECTUAL DISABILITY-OBESITY-BRAIN MALFORMATIONS-FACIAL DYSMORPHISM SYNDROME; mental retardation, autosomal recessive 13; MRT13; TRAPPC9-RELATED CONDITION; TRAPPC9-RELATED DISORDERS
Parent terms: is a autosomal recessive intellectual developmental disorder
Evidence codes: IEA electronic annotation

Associated genes (1):
- Trappc9 (trafficking protein particle complex 9): implicated via orthology, IEA based on TRAPPC9 (Hsa)
